GO term: invagination involved in gastrulation with mouth forming second
Species: Danio rerio
Database: Gene Ontology annotations
Description: The infolding of the epithelial sheet into the embryo involved in deuterostomic gastrulation.
Identifier: GO:0055109
Parent terms: is a embryonic morphogenesis; is a morphogenesis of an epithelial fold; part of gastrulation with mouth forming second
Aspect: biological process
Evidence codes: IMP mutant phenotype

Genes annotated directly (1):
- eomesa (eomesodermin homolog a): acts upstream of or within, IMP PMID:22142964
